GO0015179 l amino acid transmembrane transporter activity
Homo sapiens, miEAA, miRWalk GO mature

microRNAs (8):
hsa-miR-126-3p hsa-miR-193b-3p hsa-miR-7-5p hsa-miR-296-3p hsa-miR-626 hsa-miR-16-5p hsa-miR-671-5p hsa-miR-615-3p
